Organism: Homo sapiens
Source: Harmonizome dataset GO Molecular Function Annotations 2025
Set type: molecular function
Association: gene-molecular function associations from curated gene annotations
Measurement: association by literature curation

Genes (24):
NLRP3, ADRM1, APH1A, VSIR, ROCK2, NLRP12, AIM2, PSMD14, NDUFA13, APH1B, PYCARD, PSME3, LGMN, NCSTN, HSPD1, CARD8, PSME2, APAF1, PSENEN, NLRP1, NLRC4, PSME1, MALT1, TIMM50

Set: endopeptidase activator activity
Increases the activity of an endopeptidase, any enzyme that hydrolyzes nonterminal peptide bonds in polypeptides. (Gene Ontology, GO_0061133)
Link: http://amigo.geneontology.org/amigo/term/GO:0061133
